# mucolipidosis type IV

Organism: Caenorhabditis elegans
Source: Alliance of Genome Resources disease annotations
Evidence codes: IEA electronic annotation; IMP mutant phenotype

A mucolipidosis that is characterized by delayed development and vision impairment that worsens over time.

Associated genes (1):
- cup-5 (Polycystin cation channel PKD1/PKD2 domain-containing protein): implicated, IMP (zu223) PMID:16530747; IMP (ar465) PMID:16530747; IMP (n3194) PMID:11904372; 2 more | implicated via orthology, IEA based on MCOLN1 (Hsa), Mcoln1 (Mmu), Trpml (Dme)

Identifier: DOID:0080490
Synonyms: ML4; ML IV; Mucolipidosis IV; mucolipidosis type 4; type IV mucolipidoses
Parent terms: is a mucolipidosis
